Ohdo syndrome
Danio rerio, Alliance of Genome Resources disease annotations

A syndrome that is characterized by blepharophimosis, ptosis, dental hypoplasia, hearing impairment and intellectual disability.

Identifier: DOID:0060289
Synonyms: Blepharophimosis Syndrome Ohdo Type; mental retardation, congenital heart disease, blepharophimosis, blepharoptosis and hypoplastic teeth; Ohdo Blepharophimosis syndrome; Ohdo-Madokoro-Sonoda syndrome; tetra-amelia, ectodermal dysplasia, and lacrimal duct abnormality
Parent terms: is a ptosis; is a blepharophimosis; is a intellectual disability; is a congenital heart disease; is a ectodermal dysplasia; is a syndrome; is a Ectromelia
Child terms with annotated genes: Ohdo syndrome, SBBYS variant (1)
Evidence codes: IEA electronic annotation

Associated genes (1):
- med12 (mediator complex subunit 12): implicated via orthology, IEA based on MED12 (Hsa)

Further genes annotated to more specific terms (1):
- kat6b (lysine acetyltransferase 6B)
